# RNA 2'-phosphatase activity

Organism: Bos taurus
Source: Gene Ontology annotations
Aspect: molecular function
Evidence codes: IEA electronic annotation

Catalysis of the reaction: H2O + a 3'-end 2'-phospho-ribonucleotide-RNA = a 3'-end ribonucleotide-RNA + phosphate.

Genes annotated directly (1):
- ANGEL2 (angel homolog 2): enables, IEA

Identifier: GO:0160273
Synonyms: Ribonucleic acid 2'-phosphatase activity; RNA 2'-Pase activity
Parent terms: is a phosphatase activity; is a catalytic activity, acting on RNA
